Structure: basal cylinder
Species: Drosophila melanogaster
Database: Alliance of Genome Resources curated wild-type expression
Description: The adult antennal segments basal to the arista. It includes antennal segments 4 and 5.
Identifier: FBbt:00004518
Synonyms: antennal segment 4+5 of Ferris; basal capsule
Parent terms: is a segment of antenna
Child terms with annotated genes: fourth segment of antenna (1)

Genes expressed here (2):
- bab1 (bric a brac 1): (adult stage, in situ reporter) PMID:7910551; (wandering third instar larval stage, in situ reporter) PMID:12324949
- dsx (doublesex): (adult stage, in situ reporter) PMID:24991959; (adult stage, in situ reporter) PMID:20454565
